# hsa00130 Ubiquinone and other terpenoid quinone biosynthesis

Organism: Homo sapiens
Source: miEAA, miRWalk Pathways mature

microRNAs (8):
hsa-miR-1-3p hsa-miR-16-5p hsa-miR-192-5p hsa-miR-215-5p hsa-miR-26b-5p hsa-miR-423-5p hsa-miR-93-5p hsa-miR-99a-5p
